# Hereditary Spastic Paraplegia - adult onset

Organism: Homo sapiens
Source: PanelApp Australia gene panels (green: diagnostic grade; amber: borderline; red: low evidence)

This panel contains genes that cause adolescent or adult onset hereditary spastic paraplegia, both pure and complicated. It was developed and is used in the adult neurogenetics at Royal Melbourne hospital and is a consensus panel used by VCGS. This panel has been compared against the Genomics England 'Hereditary Spastic Paraplegia - adult onset' V1.11 panel, with all discrepancies resolved and reciprocal feedback provided to Genomics England, October 2020.

Genes on the panel (61):
- ZFYVE27 (zinc finger FYVE-type containing 27): red, (monoallelic; Spastic paraplegia 33, autosomal dominant, MIM#610244) PMID:29980238 PMID:18606302
- PNPLA6 (patatin like domain 6, lysophospholipase): green, (biallelic; Spastic paraplegia 39, autosomal recessive, 612020) PMID:18313024
- NIPA1 (NIPA magnesium transporter 1): green, (monoallelic; Spastic paraplegia 6, autosomal dominant, MIM# 600363; MONDO:0010878) PMID:14508710 PMID:15711826
- POLR3A (RNA polymerase III subunit A): green, (biallelic; Spastic ataxia) PMID:31637490
- NOTCH1 (notch receptor 1): green, (monoallelic; Genetic cerebral small vessel disease (MONDO:0018787), NOTCH1-related) PMID:35947102
- TSPOAP1 (TSPO associated protein 1): red, (biallelic; Dystonia 22, MIM# 620453) PMID:33539324
- ALDH18A1 (aldehyde dehydrogenase 18 family member A1): green, (both monoallelic and biallelic; Spastic paraplegia 9B, autosomal recessive, MIM# 616586; Spastic paraplegia 9A, autosomal dominant, MIM# 601162) PMID:26026163 PMID:29915212
- HSPD1 (heat shock protein family D (Hsp60) member 1): amber, (monoallelic; Spastic paraplegia 13, autosomal dominant, MIM# 605280) PMID:26900593 PMID:11898127
- CAPN1 (calpain 1): green, (biallelic; Spastic paraplegia 76 autosomal recessive, 616907; MONDO:0014827) PMID:27153400
- SACS (sacsin molecular chaperone): green, (biallelic; Spastic ataxia, Charlevoix-Saguenay type, 270550; MONDO:0010041)
- UBAP1 (ubiquitin associated protein 1): green, (monoallelic; Spastic paraplegia 80, autosomal dominant 618418) PMID:31696996 PMID:32934340
- REEP1 (receptor accessory protein 1): green, (monoallelic; Spastic paraplegia 31, autosomal dominant, 610250; MONDO:0012453) PMID:16826527 PMID:19034539
- ERLIN2 (ER lipid raft associated 2): green, (monoallelic; Spastic paraplegia 18, autosomal recessive, MIM# 611225; Spastic paraplegia 18A, autosomal dominant, MIM# 620512) PMID:23109145 PMID:21330303
- DNM2 (dynamin 2): red, (monoallelic; Complicated hereditary spastic paraplegia) PMID:26517984
- CPT1C (carnitine palmitoyltransferase 1C): amber, (monoallelic; Spastic paraplegia 73, autosomal dominant, MIM#616282; MONDO:0014568) PMID:25751282 PMID:30911584
- PLP1 (proteolipid protein 1): green, (x-linked; Spastic paraplegia 2, X-linked recessive, 312920) PMID:15627202 PMID:8012387
- VAMP1 (vesicle associated membrane protein 1): amber, (monoallelic; Spastic ataxia 1, autosomal dominant, 108600) PMID:22958904
- BICD2 (BICD cargo adaptor 2): amber, (both monoallelic and biallelic; Spinal muscular atrophy, lower extremity-predominant, 2A, autosomal dominant, MIM#615290; Spinal muscular atrophy, lower extremity-predominant, 2B, autosomal do) PMID:23664120 PMID:25497877
- ZFYVE26 (zinc finger FYVE-type containing 26): green, (biallelic; Spastic paraplegia 15, autosomal recessive, 270700; MONDO:0010044) PMID:31385551
- ATP2B4 (ATPase plasma membrane Ca2+ transporting 4): amber, (monoallelic; Pure and complicated hereditary spastic paraplegia) PMID:29691679 PMID:25798335
- ABCD1 (ATP binding cassette subfamily D member 1): green, (x-linked; spastic paraparesis; Hereditary spastic paraplegia)
- DARS1 (aspartyl-tRNA synthetase 1): green, (biallelic; Brain stem and spinal cord Hypomyelination; leg spasticity) PMID:25527264 PMID:23643384
- KIF1A (kinesin family member 1A): green, (both monoallelic and biallelic; Spastic paraplegia 30, autosomal dominant MIM# 610357; Spastic paraplegia 30, autosomal recessive 620607) PMID:26410750 PMID:21487076
- GJA1 (gap junction protein alpha 1): green, (biallelic; Hereditary spastic paraplegia; Oculodentodigital dysplasia, 164200, Oculodentodigital dysplasia, autosomal recessive, 257850) PMID:31023660
- SPG21 (SPG21 abhydrolase domain containing, maspardin): green, (biallelic; Mast syndrome, 248900; Spastic Paraplegia, autosomal recessive) PMID:14564668 PMID:24451228
- COQ7 (coenzyme Q7, hydroxylase): red, (biallelic; Hereditary spastic paraplegia, COQ7-related (MONDO#0019064))
- OPA3 (outer mitochondrial membrane lipid metabolism regulator OPA3): green, (biallelic; 3-methylglutaconic aciduria, type III, MIM# 258501)
- TUBB4A (tubulin beta 4A class IVa): amber, (monoallelic; ataxia; Leukodystrophy, hypomyelinating, 612438 AD) PMID:23582646 PMID:24850488
- BSCL2 (BSCL2 lipid droplet biogenesis associated, seipin): green, (monoallelic; Silver spastic paraplegia syndrome, 270685; HSP 17, MONDO:0010043)
- GBE1 (1,4-alpha-glucan branching enzyme 1): green, (biallelic; Polyglucosan body disease, adult form MIM#263570) PMID:23034915
- TUBA4A (tubulin alpha 4a): green, (monoallelic; Spastic ataxia 11, autosomal dominant, MIM# 621226) PMID:38884572 PMID:37418012
- FA2H (fatty acid 2-hydroxylase): green, (biallelic; Spastic paraplegia 35, autosomal recessive, 611026; MONDO:0012866) PMID:20104589 PMID:23745665
- ATP13A2 (ATPase cation transporting 13A2): green, (biallelic; Spastic paraplegia 78, autosomal recessive, 617225; Kufor-Rakeb syndrome, 606693 AR) PMID:27217339 PMID:28137957
- PCYT2 (phosphate cytidylyltransferase 2, ethanolamine): green, (biallelic; Spastic paraplegia 82, autosomal recessive, MIM#	618770; global developmental delay) PMID:31637422
- B4GALNT1 (beta-1,4-N-acetyl-galactosaminyltransferase 1): green, (biallelic; Spastic paraplegia 26, autosomal recessive, 609195)
- CYP7B1 (cytochrome P450 family 7 subfamily B member 1): green, (biallelic; Spastic paraplegia 5A, autosomal recessive, 270800; MONDO:0010047) PMID:19439420 PMID:18252231
- PSEN1 (presenilin 1): green, (monoallelic; Alzheimer disease, type 3, with spastic paraparesis and apraxia, MIM# 607822) PMID:33274538
- DDHD2 (DDHD domain containing 2): green, (biallelic; Spastic paraplegia 54, autosomal recessive, MIM# 615033; MONDO:0014018) PMID:23486545 PMID:24482476
- KIF5A (kinesin family member 5A): green, (monoallelic; Spastic paraplegia 10, autosomal dominant, MIM# 604187) PMID:16489470 PMID:21623771
- WASHC5 (WASH complex subunit 5): green, (monoallelic; Spastic paraplegia 8, autosomal dominant, 603563; MONDO:0011339) PMID:23455931 PMID:17160902
- SPG11 (SPG11 vesicle trafficking associated, spatacsin): green, (biallelic; Spastic paraplegia 11, autosomal recessive, MIM# 604360) PMID:18067136
- RPS6KC1 (ribosomal protein S6 kinase C1): green, (biallelic; Complex neurodevelopmental disorder, MONDO:0100038, RPS6KC1-related) PMID:41130203
- GFAP (glial fibrillary acidic protein): green, (monoallelic; Alexander disease MONDO:0008752) PMID:11138011 PMID:18684770
- C19orf12 (chromosome 19 open reading frame 12): green, (both monoallelic and biallelic; Neurodegeneration with brain iron accumulation 4, MIM#	614298; Spastic paraplegia 43, autosomal recessive, MIM#	615043) PMID:20039086 PMID:21981780
- RTN2 (reticulon 2): green, (monoallelic; Spastic paraplegia 12, autosomal dominant, 604805; MONDO:0011489) PMID:22232211 PMID:27165006
- FBXO7 (F-box protein 7): green, (biallelic; Parkinson disease 15, autosomal recessive MIM#260300) PMID:18513678 PMID:19038853
- CYP27A1 (cytochrome P450 family 27 subfamily A member 1): green, (biallelic; Cerebrotendinous xanthomatosis, 213700; MONDO:0008948)
- FXN (frataxin): green, (biallelic; Friedreich ataxia, 229300)
- SLC25A15 (solute carrier family 25 member 15): green, (biallelic; Hyperornithinemia-hyperammonemia-homocitrullinemia syndrome MIM#238970) PMID:16376511 PMID:22465082
- GCH1 (GTP cyclohydrolase 1): green, (both monoallelic and biallelic; Dystonia, DOPA-responsive, with or without hyperphenylalaninemia, MIM#	128230) PMID:21935284 PMID:24509643
- GALC (galactosylceramidase): green, (biallelic; Krabbe disease MIM#245200) PMID:9272171 PMID:11971051
- LYST (lysosomal trafficking regulator): amber, (biallelic; spastic paraplegia; Spastic paraplegia) PMID:26307451 PMID:24521565
- SPAST (spastin): green, (monoallelic; Spastic paraplegia 4, autosomal dominant, 182601) PMID:30476002 PMID:30006150
- SPG7 (SPG7 matrix AAA peptidase subunit, paraplegin): green, (biallelic; Spastic paraplegia 7, autosomal recessive, 607259; MONDO:0011803) PMID:22571692
- GJC2 (gap junction protein gamma 2): amber, (biallelic; Leukodystrophy, hypomyelinating, 2, 608804, AR; Spastic paraplegia 44, autosomal recessive 613206, AR) PMID:19056803 PMID:23684670
- AP5Z1 (adaptor related protein complex 5 subunit zeta 1): green, (biallelic; Spastic paraplegia 48, autosomal recessive, MIM# 613647; MONDO:0013342) PMID:26085577 PMID:33543803
- SLC33A1 (solute carrier family 33 member 1): red, (monoallelic; Spastic paraplegia 42, autosomal dominant; Congenital cataracts, hearing loss, and neurodegeneration 614482, AR:Spastic paraplegia 42, autosomal dominant, 61253) PMID:27935820 PMID:19061983
- ATL1 (atlastin GTPase 1): green, (both monoallelic and biallelic; Spastic paraplegia 3A, MIM 182600; Hereditary spastic paraplegia, AR) PMID:16401858 PMID:16537571
- GBA2 (glucosylceramidase beta 2): green, (biallelic; Spastic paraplegia 46, autosomal recessive, 614409; MONDO:0013737) PMID:23332916 PMID:23332917
- DDHD1 (DDHD domain containing 1): green, (biallelic; Hereditary spastic paraplegia 28, MONDO:0012256)
- KCNA2 (potassium voltage-gated channel subfamily A member 2): green, (monoallelic; Hereditary spastic paraplegia and ataxia)

Parent terms: is a Neurology and neurodevelopmental disorders
